oxidoreductase activity, acting on paired donors, with incorporation or reduction of molecular oxygen
Candida dubliniensis CD36, Gene Ontology annotations

Catalysis of an oxidation-reduction (redox) reaction in which hydrogen or electrons are transferred from each of two donors, and molecular oxygen is reduced or incorporated into a donor.

Identifier: GO:0016705
Parent terms: is a oxidoreductase activity
Child terms with annotated genes: 3-demethoxyubiquinol 3-hydroxylase activity (1); 2-oxoglutarate-dependent dioxygenase activity (4); oxidoreductase activity, acting on paired donors, with incorporation or reduction of molecular oxygen, NAD(P)H as one donor, and incorporation of one atom of oxygen (6); oxidoreductase activity, acting on paired donors, with incorporation or reduction of molecular oxygen, reduced flavin or flavoprotein as one donor, and incorporation of one atom of oxygen (5); oxidoreductase activity, acting on paired donors, with oxidation of a pair of donors resulting in the reduction of molecular oxygen to two molecules of water (5)
Aspect: molecular function
Evidence codes: IEA electronic annotation

Genes annotated directly: enables, IEA (15):
DIT2, CD36_44030, ALK8, ALK3-A, ALK2, CD36_46510, ERG5, COQ6, SOX1, ERG11, OFD1, CYP52A5, ALK6, CD36_53880, CD36_16110

Further genes annotated to more specific terms (14):
- CD36_16390 (uncharacterized protein)
- CD36_18330 (flavin-containing monooxygenase)
- CD36_22100 (uncharacterized protein)
- CD36_40320 (histone demethylase)
- CD36_51040 (putative monooxygenase)
- CD36_52680 (uncharacterized protein)
- CD36_85770 (uncharacterized protein)
- DES1 (Des1p)
- FAD3 (Fad3p)
- FMO1 (Fmo1p)
- OLE1 (stearoyl-CoA 9-desaturase)
- OLE2 (Ole2p)
- SSP96 (Ssp96p)
- SUR2 (sphingosine hydroxylase)
